GO term: calcium ion import into sarcoplasmic reticulum
Species: Canis lupus familiaris
Database: Gene Ontology annotations
Description: The directed movement of calcium ions into a sarcoplasmic reticulum.
Identifier: GO:1990036
Parent terms: is a intracellular transport; is a sarcoplasmic reticulum calcium ion transport
Aspect: biological process
Evidence codes: IEA electronic annotation

Genes annotated directly (1):
- ATP2A2 (ATPase sarcoplasmic/endoplasmic reticulum Ca2+ transporting 2): involved in, IEA
